Organism: Homo sapiens
Source: Harmonizome dataset GO Cellular Component Annotations
Set type: cellular component
Association: gene-cellular component associations from curated gene annotations
Measurement: association by literature curation

Genes (7):
- NCK1 (NCK adaptor protein 1)
- PPP1CA (protein phosphatase 1 catalytic subunit alpha)
- PPP1CB (protein phosphatase 1 catalytic subunit beta)
- PPP1R15A (protein phosphatase 1 regulatory subunit 15A)
- PPP1R3B (protein phosphatase 1 regulatory subunit 3B)
- PPP1R9B (protein phosphatase 1 regulatory subunit 9B)
- SHOC2 (SHOC2 leucine rich repeat scaffold protein)

Set: protein phosphatase type 1 complex
A protein complex that possesses magnesium-dependent protein serine/threonine phosphatase (AMD phosphatase) activity, and consists of a catalytic subunit and one or more regulatory subunits that dictates the phosphatase's substrate specificity, function, and activity. (Gene Ontology, GO_0000164)
Link: http://amigo.geneontology.org/amigo/term/GO:0000164
